neuron fate commitment
Sus scrofa, Gene Ontology annotations

The process in which the developmental fate of a cell becomes restricted such that it will develop into a neuron.

Identifier: GO:0048663
Synonyms: neuron lineage restriction; neuronal lineage restriction
Parent terms: is a cell fate commitment; part of neuron differentiation
Child terms with annotated genes: noradrenergic neuron fate commitment (1); forebrain neuron fate commitment (1); neuron fate specification (9); inner ear receptor cell fate commitment (1); ventral spinal cord interneuron fate commitment (2)
Aspect: biological process
Evidence codes: IBA biological aspect of ancestor; IEA electronic annotation; ISS sequence or structural similarity

Genes annotated directly (7):
- ASCL1 (achaete-scute family bHLH transcription factor 1): involved in, IEA
- ATOH1 (atonal bHLH transcription factor 1): involved in, IBA
- ATOH7 (atonal bHLH transcription factor 7): involved in, IBA
- CHRD (chordin): involved in, IEA
- EPOP (elongin BC and polycomb repressive complex 2 associated protein): involved in, IBA
- ID2 (inhibitor of DNA binding 2): acts upstream of, ISS
- POU3F2 (POU class 3 homeobox 2): involved in, IEA

Further genes annotated to more specific terms (10):
DLL1 DLL4 ISL1 ISL2 JAG2 MNX1 POU4F1 PRDM12 SMAD4 TBR1
